Organism: Homo sapiens
Source: GeneSigDB
Tissue: Colon
Study organism: Human
Platform: Clontech_Atlas_13K
Source paper: PMID 15307139, Table2b1

Genes (10):
ANPEP, BMP5, CDKN2B, IGHM, IGLL1, MALL, MT3, PDGFB, SPIB, UGT2B15

Signature: Colon_Koehler04_11genes
Table 2. Down-regulated transcripts with statistical significance in the tumour/metastasis group compared with normal colon mucosa *Genes whose expression was confirmed by RT-PCR
